GO term: single-stranded DNA 5'-3' DNA exonuclease activity
Species: Gallus gallus
Database: Gene Ontology annotations
Description: Catalysis of the sequential cleavage of nucleotides (such as mononucleotides or dinucleotides) from a free 5' terminus of a single-stranded DNA molecule.
Identifier: GO:0045145
Parent terms: is a single-stranded DNA exodeoxyribonuclease activity; is a 5'-3' DNA exonuclease activity
Aspect: molecular function
Evidence codes: IBA biological aspect of ancestor; IEA electronic annotation

Genes annotated directly (2):
- EXO1 (exonuclease 1): enables, IEA
- MGME1 (mitochondrial genome maintenance exonuclease 1): enables, IBA; IEA
